Transcription factor: VSX1 (visual system homeobox 1)
Species: Homo sapiens
Database: ChEA3 tissue library, lung
Content: genes co-expressed with the factor in samples of this tissue

Co-expressed genes (300):
AC026271.5, THAP12P6, CYP1D1P, GABRA1, COX5BP2, DHRS4L1, AC019178.3, NF1P7, REXO1L8P, MED15P6, RP1-142F18.2, OR52E3P, GSTA10P, OR4G11P, LLNLF-136C3.1, RP11-191L9.5, SLC25A6P1, PROP1, RP11-290L1.6, U40455.1, GPR45, VN1R87P, RP11-54D18.2, DPPA5, DUSP8P2,
AC008694.3, SPATA31D1, POU4F2, MORF4L2P1, RP5-837O21.2, DUSP8P1, BNIP3P16, OR7E37P, DUX4L9, PCDH8P1, UBE2V2P4, ANKRD20A9P, ACTR3BP6, RP11-1223D19.5, TNRC18P3, RP11-363H12.1, TGM6, AC096664.1, SLC22A7, RD3, AC026369.1, RPL21P5, RP11-417L14.1, TMEM252, NLRP4,
GARIN1B, RP11-333A23.2, ATF4P1, ATF4P2, RP11-518K17.4, MEIOSIN, RPL35P8, TRDN, RP4-791K14.2, RPL23AP35, CCDC179, RLIMP2, PRAMEF33, SH2D7, PRODH2, NOXRED1, GAPDHP52, POU3F3, SSX13P, RAB1C, PLEKHG7, RP11-457K10.2, NPM1P36, UCP3, SPDYE7P,
HAO2, ENPP7, AL355480.1, RS1, KCNS2, TRAF6P1, GAGE12B, GDF5-AS1, RP11-159K7.1, NAA11, CTD-2012J19.1, TEX19, SUCLG2P4, AC060834.2, RP11-438P9.2, MYO16, UPP2, RP11-486G15.1, AC011816.1, KRT18P18, MTCO1P24, KCNE2, LHFPL3, KRT8P49, BTF3P9,
STK31, TUBAL3, AC112198.1, PRELID3BP3, KCNV2, PURG, R3HDM2P2, RP11-255H23.5, MTND4P20, OTOA, PHB1P9, WDR87, RP11-556O9.4, MYL11, IGHV3-16, PCBD2, RBBP8P1, RP11-350E12.5, RP11-927P21.9, EPHA6, ODAD2P1, ANGPT4, MEIG1, SNX18P12, FOXI2,
RP11-654E17.2, NPFF, ANKRD34A, CDKL3, RP11-115A15.2, CRIPT, RP11-242D8.3, RP11-793I11.1, METTL27, RP11-15K19.2, RP11-637O19.3, NBEAP1, RP11-629B11.4, CROCCP4, TRMT44, RP11-74B21.1, NR1H4, TRAPPC4, FAM197Y8, FAM53A, AFF2, PFN4, EXOC3L4, GS1-309P15.4, PPP1R1C,
AC013410.1, MDGA2, STAR, RP11-357G3.2, CLEC6A, CDC42P6, AC010091.1, RP11-460G11.2, ZNF969P, RPL4P5, HS3ST4, RP11-167N24.3, CCK, RP1-296G17.3, TLL2, IFT46, DPEP3, RP11-235D19.2, LIPE, MRPL22, TMEM218, AC009487.6, CDRT15P14, CNFN, SETP22,
SORCS1, CCKBR, IQCF3, ALKBH2, GDF7, POLR2G, PHACTR3, RP11-175B9.3, RPL23AP46, RABEPK, WDR12, GAD2, PMEL, ANKRD31, ADPRHL1, AC010522.1, TRMT5, EFL1P1, IFNL3P1, NBR2, GSTO2, UQCRHL, DUX4, EPS15P1, ADAMTS18,
MAS1, AC139143.2, NTNG2, C16orf95, MTATP6P11, MRO, MKS1, ARMCX5, MOBP, ISCA2, RP11-1319K7.1, RP11-195E2.2, CATSPER1, LETM2, PPIAL4G, CFAP251, RP11-380G5.3, SLC22A16, HEMK2, UBE3D, NBEAP3, AP5S1, GOLGA2P11, ASIC4, SCLY,
PSPN, CHCHD2P3, AC004019.10, EEF1AKMT1, PROSER3, TH, RP11-329N22.2, GAD1, COA3, LMOD2, ARK2C, GJA3, UMPS, DNM1P46, ANAPC15, RP11-333E13.4, RFX6, SLC16A11, UCN3, ZNF603P, NUP62CL, GLA, CACNG8, AIG1, NOVA1,
CHRD, SRARP, SLITRK2, PDCD6IPP2, HIKESHI, SLC68A2P, C2orf68, CNGB1, SAA2-SAA4, PAAF1, DYNLT2, ZNF346, OR7E148P, NANOGP1, ZKSCAN8P1, ANKEF1, RP11-885B4.2, CTD-2026D20.3, CDH8, SHLD3, PROCA1, PATE4, PRAMEF1, MSRA, CTD-2568A17.1,
RP11-350O14.18, RPL5P17, DLX3, LMX1B, OR8S1, EMC4, USE1, TCEANC, TNFRSF17, ACSM6, CETN4P, ITPA, NDUFA9, KRTAP4-16, RPL7P20, EEF1E1, RP11-629F19.1, FAM86B1, AC073657.1, GINS3, ANXA13, MCEE, RPS2P45, SKP1, RP11-822E23.6
